Organism: Homo sapiens
Source: Harmonizome dataset CCLE Cell Line Gene CNV Profiles
Set type: cell line
Association: gene-cell line associations by copy number variation of gene across cell lines
Measurement: copy number variation by microarray

High copy number (3):
- LYG1 (lysozyme g1)
- LYG2 (lysozyme g2)
- ZDHHC14 (zDHHC palmitoyltransferase 14)

Low copy number (30):
- CRCP (CGRP receptor component)
- PLEKHG4B (pleckstrin homology and RhoGEF domain containing G4B)
- ZNF677 (zinc finger protein 677)
- DGAT2L6 (diacylglycerol O-acyltransferase 2 like 6)
- LINC00910 (long independently transcribed non-coding RNA 910)
- ABCC2 (ATP binding cassette subfamily C member 2)
- LY86 (lymphocyte antigen 86)
- PDE4DIP (phosphodiesterase 4D interacting protein)
- CIMAP2 (ciliary microtubule associated protein 2)
- PRPS2 (phosphoribosyl pyrophosphate synthetase 2)
- LANCL2 (LanC like glutathione S-transferase 2)
- PNPLA4 (patatin like domain 4, phospholipase and triacylglycerol lipase)
- PRRG3 (proline rich and Gla domain 3)
- LY86-AS1 (LY86 antisense RNA 1)
- IMPA2 (inositol monophosphatase 2)
- MGST2 (microsomal glutathione S-transferase 2)
- COL27A1 (collagen type XXVII alpha 1 chain)
- SEPTIN9 (septin 9)
- PIEZO1 (piezo type mechanosensitive ion channel component 1 (Er blood group))
- LOC440704
- ADAMTS14 (ADAM metallopeptidase with thrombospondin type 1 motif 14)
- GLIS1 (GLIS family zinc finger 1)
- TNR (tenascin R)
- DPP6 (dipeptidyl peptidase like 6)
- EPSTI1 (epithelial stromal interaction 1)
- GRID1 (glutamate ionotropic receptor delta type subunit 1)
- MIR3939 (microRNA 3939)
- GPR31 (G protein-coupled receptor 31)
- SNTG1 (syntrophin gamma 1)
- CEP43 (centrosomal protein 43)

Gene list: PRECLH
cell line derived from prostate (Cancer Cell Line Encyclopedia)
